Set: LINC01547
Species: Homo sapiens
Database: Enrichr library lncHUB lncRNA Co-Expression
Set type: genes whose expression correlates most with the named gene across public RNA-seq samples
Resource: https://amp.pharm.mssm.edu/lnchub/

Genes (100):
- AMDHD2 (amidohydrolase domain containing 2)
- ANKRD13C-DT (ANKRD13C divergent transcript)
- ARIH2OS (ARIH2 opposite strand lncRNA)
- B3GALT6 (beta-1,3-galactosyltransferase 6)
- B3GAT3 (beta-1,3-glucuronyltransferase 3)
- BOLA1 (bolA family member 1)
- C11orf68 (chromosome 11 open reading frame 68)
- C11orf71 (chromosome 11 open reading frame 71)
- CCDC106 (coiled-coil domain containing 106)
- CCDC142 (coiled-coil domain containing 142)
- CCDC159 (coiled-coil domain containing 159)
- CCS (copper chaperone for superoxide dismutase)
- CDPF1 (cysteine rich DPF motif domain containing 1)
- CEMP1 (cementum protein 1)
- CFAP410 (cilia and flagella associated protein 410)
- CHMP6 (charged multivesicular body protein 6)
- CINP (cyclin dependent kinase 2 interacting protein)
- CTSF (cathepsin F)
- CUEDC2 (CUE domain containing 2)
- CUTA (cutA divalent cation tolerance homolog)
- DGCR6L (DiGeorge syndrome critical region gene 6 like)
- DNAJC30 (DnaJ heat shock protein family (Hsp40) member C30)
- DNAJC4 (DnaJ heat shock protein family (Hsp40) member C4)
- DPP7 (dipeptidyl peptidase 7)
- EIF4EBP3 (eukaryotic translation initiation factor 4E binding protein 3)
- ELP6 (elongator acetyltransferase complex subunit 6)
- ENDOV (endonuclease V)
- EXOSC4 (exosome component 4)
- FAHD2A (fumarylacetoacetate hydrolase domain containing 2A)
- FAHD2B (fumarylacetoacetate hydrolase domain containing 2B)
- FMC1 (formation of mitochondrial complex V assembly factor 1)
- FNDC10 (fibronectin type III domain containing 10)
- GATD3 (glutamine amidotransferase class 1 domain containing 3)
- GATD3B
- GBA1 (glucosylceramidase beta 1)
- GLMP (glycosylated lysosomal membrane protein)
- GPAA1 (glycosylphosphatidylinositol anchor attachment 1)
- GPANK1 (G-patch domain and ankyrin repeats 1)
- GPR137 (G protein-coupled receptor 137)
- GSTZ1 (glutathione S-transferase zeta 1)
- HEXIM2 (HEXIM P-TEFb complex subunit 2)
- HINT2 (histidine triad nucleotide binding protein 2)
- IL17RC (interleukin 17 receptor C)
- INO80B (INO80 complex subunit B)
- INO80B-WBP1 (INO80B-WBP1 readthrough (NMD candidate))
- INTS5 (integrator complex subunit 5)
- JMJD4 (jumonji domain containing 4)
- MBLAC1 (metallo-beta-lactamase domain containing 1)
- MCRIP1 (MAPK regulated corepressor interacting protein 1)
- MECR (mitochondrial trans-2-enoyl-CoA reductase)
- METTL25B (methyltransferase like 25B)
- MRPL24 (mitochondrial ribosomal protein L24)
- MRPL53 (mitochondrial ribosomal protein L53)
- MRPL55 (mitochondrial ribosomal protein L55)
- MTX1 (metaxin 1)
- NDUFV3 (NADH:ubiquinone oxidoreductase subunit V3)
- NFKBIL1 (NFKB inhibitor like 1)
- NMRAL1 (NmrA like redox sensor 1)
- NSMCE1 (NSE1 component of SMC5/6 complex)
- OCEL1 (occludin/ELL domain containing 1)
- OXLD1 (oxidoreductase like domain containing 1)
- PEX39 (peroxisomal biogenesis factor 39)
- PFN4 (profilin family member 4)
- PIGP (phosphatidylinositol glycan anchor biosynthesis class P)
- PMVK (phosphomevalonate kinase)
- PYCR3 (pyrroline-5-carboxylate reductase 3)
- RFNG (RFNG O-fucosylpeptide 3-beta-N-acetylglucosaminyltransferase)
- RNASEH2C (ribonuclease H2 subunit C)
- RNF25 (ring finger protein 25)
- RWDD2B (RWD domain containing 2B)
- SHARPIN (SHANK associated RH domain interactor)
- SIRT3 (sirtuin 3)
- SLC25A45 (solute carrier family 25 member 45)
- SLC33A2 (solute carrier family 33 member 2)
- SLX9 (SLX9 ribosome biogenesis factor)
- SNAP47 (synaptosome associated protein 47)
- SPATC1L (spermatogenesis and centriole associated 1 like)
- STK16 (serine/threonine kinase 16)
- STKLD1 (serine/threonine kinase like domain containing 1)
- STX5 (syntaxin 5)
- SURF1 (SURF1 cytochrome c oxidase assembly factor)
- TAF6L (TATA-box binding protein associated factor 6 like)
- TFPT (TCF3 fusion partner)
- TIGD6 (tigger transposable element derived 6)
- TMEM175 (transmembrane protein 175)
- TMEM222 (transmembrane protein 222)
- TTLL1 (TTL family tubulin polyglutamylase complex subunit L1)
- TUT1 (terminal uridylyl transferase 1, U6 snRNA-specific)
- UBL7 (ubiquitin like 7)
- UCK1 (uridine-cytidine kinase 1)
- UFSP1 (UFM1 specific peptidase 1)
- UROS (uroporphyrinogen III synthase)
- USE1 (unconventional SNARE in the ER 1)
- VPS28 (VPS28 subunit of ESCRT-I)
- WDR24 (WD repeat domain 24)
- YBEY (ybeY metalloendoribonuclease)
- ZNF517 (zinc finger protein 517)
- ZNF691 (zinc finger protein 691)
- ZNF747 (zinc finger protein 747)
- ZNHIT2 (zinc finger HIT-type containing 2)
